Organism: Homo sapiens
Source: Orphanet rare diseases and associated genes

Associated genes (1):
- MYH8 (myosin heavy chain 8): disease-causing germline mutation(s), PMID:15282353

Disease: Carney complex-trismus-pseudocamptodactyly syndrome
Carney complex-trismus-pseudocamptodactyly syndrome is a rare genetic heart-hand syndrome characterized by typical manifestations of the Carney complex (spotty pigmentation of the skin, familial cardiac and cutaneous myxomas and endocrinopathy) associated with trismus and distal arthrogryposis (presenting as involuntary contraction of distal and proximal interphalangeal joints of hands evident only on dorsiflexion of wrist and similar lower-limb contractures producing foot deformities).
Identifier: ORPHA:319340
Parent terms: is a Rare cardiac tumor; is a Heart-hand syndrome; is a Genetic cardiac tumor; is a Genetic hyperpigmentation of the skin; is a Hyperpigmentation of the skin
